Kinase: CDK5/Cdk5
Species: Rattus norvegicus
Database: PTMsigDB
Category: kinase substrate sites curated by PhosphoSitePlus

Substrates and sites (26):
- Ppp1ca (protein phosphatase 1 catalytic subunit alpha): T320
- Mapk10 (mitogen activated protein kinase 10): T131
- Trpv1 (transient receptor potential cation channel, subfamily V, member 1): T406
- App (amyloid beta precursor protein): T668
- Gphn (gephyrin): S283
- Wasf2 (WASP family member 2): S137
- Map2 (microtubule-associated protein 2): S136; S136; S136
- Syn1 (synapsin I): S551
- Grin2a (glutamate ionotropic receptor NMDA type subunit 2A): S1232
- Nos1 (nitric oxide synthase 1): S293
- Q70AM4: T506
- Synj1 (synaptojanin 1): S1144; S1160
- Mef2d (myocyte enhancer factor 2D): S430
- Dnm1 (dynamin 1): S774; S778
- Dbn1 (drebrin 1): S142
- Kif11 (kinesin family member 11): T926
- Ap2m1 (adaptor related protein complex 2 subunit mu 1): S45
- P21263-2: T1495; T316
- Cttn (cortactin): T219; T145
- Q9JJM9: S327; S161
- P06494: S1176
- P51111: S1150; S1170
- P27732: S1947
- Th (tyrosine hydroxylase): S31
- Pklr (pyruvate kinase L/R): S113
- Erbb3 (erb-b2 receptor tyrosine kinase 3): T871; S1120
